# ruffle organization

Organism: Bos taurus
Source: Gene Ontology annotations
Aspect: biological process
Evidence codes: IDA direct assay; IEA electronic annotation

A process that is carried out at the cellular level which results in the assembly, arrangement of constituent parts, or disassembly of a ruffle, a projection at the leading edge of a crawling cell.

Genes annotated directly (1):
- CYFIP1 (cytoplasmic FMR1 interacting protein 1): involved in, IDA PMID:9417078

Genes annotated directly: involved in, IEA (5):
- CORO1B (coronin 1B)
- CSF1R (colony stimulating factor 1 receptor)
- LIMA1 (LIM domain and actin binding 1)
- PLEK (pleckstrin)
- PLEKHA1 (pleckstrin homology domain containing A1)

Further genes annotated to more specific terms (5):
AIF1, ARF6, INPP5K, PIP5K1A, RAC1

Identifier: GO:0031529
Synonyms: ruffle organisation
Parent terms: is a plasma membrane bounded cell projection organization
Child terms with annotated genes: ruffle assembly (5)
